# Myeloid sarcoma

Organism: Homo sapiens
Source: Enrichr library Rare Diseases AutoRIF ARCHS4 Predictions
Set type: genes associated with a disease
Resource: https://amp.pharm.mssm.edu/geneshot/

Genes (200):
ACSL1, ADAM8, ADCY7, ADGRE2, ADGRE5, AKNA, ALOX5, AMPD3, ANXA11, AOAH, AP5B1, APOBR, ARAP1, ARHGAP27, ARHGAP30, ARHGAP4, ARHGAP45, ARHGEF1, ARHGEF2, ARRB2, BCL3, C5AR1, CCR1, CCR5, CD4,
CD53, CD68, CEBPB, CHST11, CMTR1, CORO1A, CRTC2, CSF2RB, CSK, CTDSP1, CTSS, CTSZ, CYBA, CYBB, CYTH1, CYTH4, DENND4B, DHX58, DNM2, DOCK2, DOCK8, DOK3, EFHD2, EHBP1L1, EHD1,
ELF4, ELL, EMILIN2, EML3, FBRS, FCGRT, FERMT3, FMNL1, FOSL2, FURIN, GAK, GBP2, GMIP, GNAI2, GPSM3, GRAMD1A, GRK2, GRK6, GRN, HCK, HCLS1, HELZ2, HLA-A, HLA-B, HLA-E,
IFNGR2, IL10RA, IL17RA, IL4R, IL6R, IRF5, ISY1-RAB43, ITGAM, ITGAX, KHNYN, KLF13, LAPTM5, LCP1, LCP2, LGALS9, LILRB1, LILRB2, LILRB3, LILRB4, LITAF, LRCH4, LSP1, LYN, MAN2B1, MAP3K3,
MAPKAPK2, MCL1, MGAT1, MPEG1, MSN, MX2, MYO1F, MYO1G, MYO9B, NADK, NBEAL2, NCF1, NCF2, NCF4, NCKAP1L, NFKB1, NFKB2, NFKBIE, NINJ1, NLRC5, NOD2, NRROS, OGFR, OSCAR, PARP10,
PARVG, PIK3AP1, PIK3CD, PIK3R5, PILRA, PIM3, PLCB2, PLEKHO1, PLEKHO2, PPM1M, PPP1R18, PPP6R1, PRKCD, PSAP, PTK2B, PTPN1, PTPN6, RAB35, RAPGEF1, RASSF5, RELB, RELT, RHOG, RIN3, RNF19B,
RPS6KA1, SBNO2, SEPTIN9, SH3BP1, SHKBP1, SIGLEC1, SIGLEC9, SIPA1, SIRPA, SLC15A3, SMAP2, SPI1, SQOR, STAT5A, STAT5B, STAT6, STK40, STX11, STXBP2, SUN2, TAP1, TBC1D2B, TBXAS1, TCIRG1, TEP1,
TGFB1, THEMIS2, TICAM1, TLN1, TLR2, TLR8, TMEM127, TNFAIP2, TNFRSF14, TNFRSF1B, TNIP1, TRAF1, TRAPPC10, TRIM25, TYK2, TYMP, UNC13D, UNC93B1, VASP, VAV1, WAS, WDR81, WIPF1, ZC3H12A, ZNF710
